Compound: PD233215
Species: Homo sapiens
Database: Probes & Drugs

Targets (9):
- CYP1A2 (cytochrome P450 family 1 subfamily A member 2): biochemical pActivity 5.9
- CYP2C19 (cytochrome P450 family 2 subfamily C member 19): biochemical pActivity 4.9
- CYP2D6 (cytochrome P450 family 2 subfamily D member 6 (gene/pseudogene)): biochemical pActivity 5.1
- MAPT (microtubule associated protein tau): biochemical pActivity 5.3
- NPC1 (NPC intracellular cholesterol transporter 1): biochemical pActivity 5.6
- RAB9A (RAB9A, member RAS oncogene family): biochemical pActivity 5.6
- RORC (RAR related orphan receptor C): biochemical pActivity 4.65
- SMN1 (survival of motor neuron 1, telomeric): biochemical pActivity 4.65
- TP53 (tumor protein p53): biochemical pActivity 4.5
